LIM domain binding
Sus scrofa, Gene Ontology annotations

Binding to a LIM domain (for Lin-11 Isl-1 Mec-3) of a protein, a domain with seven conserved cysteine residues and a histidine, that binds two zinc ions and acts as an interface for protein-protein interactions.

Identifier: GO:0030274
Parent terms: is a protein domain specific binding
Aspect: molecular function
Evidence codes: IEA electronic annotation

Genes annotated directly (3):
- LDB1 (LIM domain binding 1): enables, IEA
- RIPK2 (receptor interacting serine/threonine kinase 2): enables, IEA
- TLN1 (talin 1): enables, IEA
